Organism: Homo sapiens
Source: DSigDB
Evidence: approved drug, PubChem bioassay activity

Targets (9):
- TP53 (tumor protein p53): Potency 29.8493 uM
- NFE2L2 (NFE2 like bZIP transcription factor 2): Potency 26.6011 uM
- PPARD (peroxisome proliferator activated receptor delta): Ratio Potency (uM) 29.847 uM
- RARA (retinoic acid receptor alpha): EC50 0.063 uM
- RARB (retinoic acid receptor beta): EC50 0.0008 uM
- ESR1 (estrogen receptor 1): ER Potency (uM) 0.074978 uM; Potency 0.075 uM
- NR1H4 (nuclear receptor subfamily 1 group H member 4): Ratio Potency (uM) 27.6418 uM
- RARG (retinoic acid receptor gamma): EC50 0.04 uM
- CYP19A1 (cytochrome P450 family 19 subfamily A member 1)

Compound: tazarotene
